mitochondrial DNA depletion syndrome 17
Xenopus tropicalis, Alliance of Genome Resources disease annotations

A mitochondrial DNA depletion syndrome characterized by childhood onset of encephalopathy, stroke-like episodes, lactic acidosis, hypocitrullinemia, and multiple mitochondrial oxidative phosphorylation deficiencies that has material basis in homozygous mutation in the MRM2 gene on chromosome 7p22.3. Phenotype is similar to MELAS syndrome.

Identifier: DOID:0070448
Synonyms: MRM2-related condition; MTDPS17
Parent terms: is a autosomal recessive disease; is a mitochondrial DNA depletion syndrome
Evidence codes: IEA electronic annotation

Associated genes (1):
- mrm2 (mitochondrial rRNA methyltransferase 2): implicated via orthology, IEA based on MRM2 (Hsa), Mrm2 (Dme)
